Organism: Rattus norvegicus
Source: Gene Ontology annotations
Aspect: biological process
Evidence codes: IBA biological aspect of ancestor; IDA direct assay; IEA electronic annotation; IMP mutant phenotype; ISO sequence orthology; ISS sequence or structural similarity

Genes annotated directly (9):
- Abat (4-aminobutyrate aminotransferase): involved in, IMP PMID:12742000
- Adra2b (adrenoceptor alpha 2B): involved in, IMP PMID:17664026; IMP PMID:19634638
- Gper1 (G protein-coupled estrogen receptor 1): involved in, ISS; ISO
- Lck (LCK proto-oncogene, Src family tyrosine kinase): involved in, IMP PMID:19208792
- Oxt (oxytocin/neurophysin I prepropeptide): involved in, IDA PMID:19164477; IBA; ISO
- Oxtr (oxytocin receptor): involved in, IMP PMID:19164477; ISS; ISO
- Tacr1 (tachykinin receptor 1): involved in, IDA PMID:12390879; IEA
- Tacr2 (tachykinin receptor 2): involved in, IDA PMID:12390879
- Tacr3 (tachykinin receptor 3): involved in, IDA PMID:12390879; IEA

GO term: positive regulation of uterine smooth muscle contraction
Any process that increases the frequency, rate or extent of uterine smooth muscle contraction.
Identifier: GO:0070474
Synonyms: positive regulation of myometrial contraction; positive regulation of myometrial smooth muscle contraction; positive regulation of myometrium contraction; up regulation of uterine smooth muscle contraction; up-regulation of uterine smooth muscle contraction; upregulation of uterine smooth muscle contraction
Parent terms: is a positive regulation of smooth muscle contraction; is a regulation of uterine smooth muscle contraction
Regulates: positively regulates uterine smooth muscle contraction
